# PC(18:0/22:5(7Z,10Z,13Z,16Z,19Z))

Organism: Homo sapiens
Source: Harmonizome dataset HMDB Metabolites of Enzymes
Set type: metabolite
Association: protein-metabolite associations by manual literature curation
Measurement: association by literature curation

Genes (77):
- ABCB4 (ATP binding cassette subfamily B member 4)
- APOA5 (apolipoprotein A5)
- ARFGAP1 (ARF GTPase activating protein 1)
- ATP10A (ATPase phospholipid transporting 10A (putative))
- ATP10B (ATPase phospholipid transporting 10B (putative))
- ATP10D (ATPase phospholipid transporting 10D (putative))
- ATP11A (ATPase phospholipid transporting 11A)
- ATP11B (ATPase phospholipid transporting 11B (putative))
- ATP11C (ATPase phospholipid transporting 11C (ATP11C blood group))
- ATP8A1 (ATPase phospholipid transporting 8A1)
- ATP8A2 (ATPase phospholipid transporting 8A2)
- ATP8B1 (ATPase phospholipid transporting 8B1)
- ATP8B2 (ATPase phospholipid transporting 8B2)
- ATP8B3 (ATPase phospholipid transporting 8B3)
- ATP8B4 (ATPase phospholipid transporting 8B4 (putative))
- ATP9A (ATPase phospholipid transporting 9A)
- BDH1 (3-hydroxybutyrate dehydrogenase 1)
- CEPT1 (choline/ethanolamine phosphotransferase 1)
- CHKA (choline kinase alpha)
- CHPT1 (choline phosphotransferase 1)
- CLC (Charcot-Leyden crystal galectin)
- LCAT (lecithin-cholesterol acyltransferase)
- LPCAT1 (lysophosphatidylcholine acyltransferase 1)
- LPCAT2 (lysophosphatidylcholine acyltransferase 2)
- LPCAT3 (lysophosphatidylcholine acyltransferase 3)
- LRAT (lecithin retinol acyltransferase)
- LYPLA1 (lysophospholipase 1)
- LYPLA2 (lysophospholipase 2)
- MOGAT2 (monoacylglycerol O-acyltransferase 2)
- PCTP (phosphatidylcholine transfer protein)
- PCYT1A (phosphate cytidylyltransferase 1A, choline)
- PCYT1B (phosphate cytidylyltransferase 1B, choline)
- PEBP1 (phosphatidylethanolamine binding protein 1)
- PEBP4 (phosphatidylethanolamine binding protein 4)
- PEMT (phosphatidylethanolamine N-methyltransferase)
- PITPNA (phosphatidylinositol transfer protein alpha)
- PITPNB (phosphatidylinositol transfer protein beta)
- PITPNM1 (phosphatidylinositol transfer protein membrane associated 1)
- PITPNM2 (phosphatidylinositol transfer protein membrane associated 2)
- PITPNM3 (PITPNM family member 3)
- PLA2G10 (phospholipase A2 group X)
- PLA2G12A (phospholipase A2 group XIIA)
- PLA2G12B (phospholipase A2 group XIIB)
- PLA2G15 (phospholipase A2 group XV)
- PLA2G1B (phospholipase A2 group IB)
- PLA2G2A (phospholipase A2 group IIA)
- PLA2G2C (phospholipase A2 group IIC)
- PLA2G2D (phospholipase A2 group IID)
- PLA2G2E (phospholipase A2 group IIE)
- PLA2G2F (phospholipase A2 group IIF)
- PLA2G3 (phospholipase A2 group III)
- PLA2G4A (phospholipase A2 group IVA)
- PLA2G4B (phospholipase A2 group IVB)
- PLA2G4C (phospholipase A2 group IVC)
- PLA2G4D (phospholipase A2 group IVD)
- PLA2G4E (phospholipase A2 group IVE)
- PLA2G4F (phospholipase A2 group IVF)
- PLA2G5 (phospholipase A2 group V)
- PLA2G6 (phospholipase A2 group VI)
- PLB1 (phospholipase B1)
- PLCD3 (phospholipase C delta 3)
- PLD1 (phospholipase D1)
- PLD2 (phospholipase D2)
- PLD3 (phospholipase D family member 3)
- PLD4 (phospholipase D family member 4)
- PLD6 (phospholipase D family member 6)
- PLSCR1 (phospholipid scramblase 1)
- PLSCR2 (phospholipid scramblase 2)
- PLSCR3 (phospholipid scramblase 3)
- PLSCR4 (phospholipid scramblase 4)
- PLSCR5 (phospholipid scramblase family member 5)
- PLTP (phospholipid transfer protein)
- PNPLA6 (patatin like domain 6, lysophospholipase)
- PTDSS1 (phosphatidylserine synthase 1)
- SCGB1A1 (secretoglobin family 1A member 1)
- SGMS1 (sphingomyelin synthase 1)
- SGMS2 (sphingomyelin synthase 2)

Link: http://www.hmdb.ca/metabolites/HMDB08056
